Phenotype: increased hematopoietic precursor cell number
Species: Mus musculus
Database: Mouse Genome Informatics, Mammalian Phenotype annotations of single-gene genotypes
Description: greater than the expected number of a hematopoietic cell that is a precursor of some other hematopoietic cell type
Identifier: MP:0014400
Synonyms: elevated haematopoietic precursor cell number; increased HPC number
Parent terms: is a abnormal hematopoietic precursor cell number

Genes whose perturbation gives this phenotype (1):
- Cdh5 (cadherin 5): Cdh5<tm3(Cdh5/Ctnna1)Dvst>/Cdh5<tm3(Cdh5/Ctnna1)Dvst> PMID:24567373
